Amyotrophic lateral sclerosis ORPHA:803
Homo sapiens, Enrichr library Orphanet Augmented 2021

Set type: genes associated with a disease
Resource: http://www.orphadata.org/

Genes (137):
AARS1, ADH5, AHCYL1, ANG, ANXA11, AP2B1, ARL1, ATP1A1, ATP2A2, ATP5F1B, ATXN10, ATXN2, B4GAT1, C9orf72, CANX, CAPRIN1, CCDC47, CCNF, CFAP410, CHCHD10, CHMP2B, CKAP5, CLTC, DAG1, DAO,
DCTN1, DDX1, DDX42, DHCR24, DLAT, DLD, DSTN, ECHS1, EIF3C, ENOPH1, EPB41L1, EPHA4, EPRS1, ERBB4, FIG4, FKBP3, FUBP3, FUS, GANAB, GCSH, GLE1, GLO1, GLT8D1, GOLM1, GOT1,
GOT2, HDLBP, HIBADH, HNRNPA1, HSP90AA1, HSP90AB1, HSPA9, HTATSF1, IARS2, IMMT, IPO7, KCTD3, KDELR2, KIFBP, LANCL1, LARP1, LGR4, LRP11, LRPPRC, MAP4, MATR3, MBTPS2, MDH1, MMUT, MOCS2,
MORF4L1, MORF4L2, MTCH2, MTX2, NARS1, NEFH, NEK1, NFE2L1, NOMO1, NUCKS1, OPTN, PAIP1, PCGF2, PDHA1, PDIA3, PEBP1, PFN1, POLDIP2, PON1, PON2, PON3, PPARGC1A, PRPH, PSMB5, PSMD1,
PTGES3, PTMS, RBFOX2, RIDA, SCD, SEC63, SEPTIN2, SEPTIN8, SOD1, SQSTM1, SRP68, ST13, STAU1, STIP1, STRAP, SUCLA2, TAF15, TARDBP, TBK1, TCAF1, TFG, THAP10, TMX2, TOMM20, TOMM70,
TREM2, TSLIG3A, UBQLN1, UBQLN2, UNC13A, USP14, VAPB, VCP, YWHAE, YWHAQ, ZDHHC9, ZNF664
